GO term: antigen processing and presentation of exogenous peptide antigen
Species: Bos taurus
Database: Gene Ontology annotations
Description: The process in which an antigen-presenting cell expresses a peptide antigen of exogenous origin on its cell surface in association with an MHC protein complex. The peptide is typically a fragment of a larger exogenous protein which has been degraded within the cell.
Identifier: GO:0002478
Synonyms: exogenous peptide antigen processing and presentation
Parent terms: is a antigen processing and presentation of exogenous antigen; is a antigen processing and presentation of peptide antigen
Child terms with annotated genes: antigen processing and presentation of exogenous peptide antigen via MHC class II (14); antigen processing and presentation of exogenous peptide antigen via MHC class I (4)
Aspect: biological process
Evidence codes: ISS sequence or structural similarity

Genes annotated directly (1):
- MPEG1 (macrophage expressed 1): involved in, ISS

Further genes annotated to more specific terms (17):
- A0A3Q1LT19
- B2M (beta-2-microglobulin)
- BOLA-DMB (major histocompatibility complex, class II, DM beta)
- BOLA-DOA (major histocompatibility complex, class II, DO alpha)
- BOLA-DQA2 (major histocompatibility complex, class II, DQ alpha 2)
- BOLA-DQB1 (MHC class II antigen)
- BOLA-DRA (major histocompatibility complex, class II, DR alpha)
- BOLA-DRB2 (histocompatibility complex, class II, DR beta 2)
- BOLA-DRB3 (major histocompatibility complex, class II, DRB3)
- CLEC4A (C-type lectin domain family 4 member A)
- CTSS (cathepsin S)
- F1MUR8
- G5E5T5
- IFI30 (IFI30 lysosomal thiol reductase)
- LGMN (legumain)
- MFSD6 (major facilitator superfamily domain containing 6)
- PIKFYVE (phosphoinositide kinase, FYVE-type zinc finger containing)
